Disease: Stormorken syndrome
Species: Homo sapiens
Database: Rat Genome Database disease ontology annotations
Description: A blood platelet disease characterized by thrombocytopathy, thrombocytopenia, mild anemia, asplenia, tubular aggregate myopathy, miosis, headache, and ichthyosis. It has material basis in heterozygous mutation in the STM1 gene on chromosome 11p15. It has an autosomal dominant inheritance pattern.
Identifier: DOID:0060354
Synonyms: thrombocytopathy, asplenia, and miosis
Parent terms: is a autosomal dominant disease; is a ichthyosis; is a blood platelet disease; is a syndrome; is a dyslexia; is a migraine; is a Miosis
Evidence codes: IAGP association of genotype and phenotype; ISS sequence or structural similarity

Genes annotated directly (2):
- ORAI1 (ORAI calcium release-activated calcium modulator 1): ISS from MouseDO
- STIM1 (stromal interaction molecule 1): IAGP from ClinVar; IAGP from OMIM; IAGP from ClinVar PMID:17576681; 6 more
